# communicating hydrocephalus

Organism: Homo sapiens
Source: Alliance of Genome Resources disease annotations
Evidence codes: IEA electronic annotation

A hydrocephalus characterized by cerebrospinal fluid flow without obstruction in the ventricular system.

Associated genes (1):
- TMEM67 (transmembrane protein 67): implicated via orthology, IEA based on Tmem67 (Rno)

Further genes annotated to more specific terms (4):
- AK9 (adenylate kinase 9)
- CFAP43 (cilia and flagella associated protein 43)
- CWH43 (cell wall biogenesis 43 C-terminal homolog)
- TRIM71 (tripartite motif containing 71)

Identifier: DOID:1573
Parent terms: is a hydrocephalus
Child terms with annotated genes: congenital hydrocephalus 4 (1); normal pressure hydrocephalus (3)
